Gene set: rheumatoid arthritis; hiv; rheiter's syndrome; urogenital disorders
Species: Homo sapiens
Database: Harmonizome dataset GAD Gene-Disease Associations
Description: disease cluster belonging to disease group immune (Genetic Association Database)
Set type: disease
Association: gene-disease associations curated from genetic association studies
Measurement: genetic association by data aggregation from genome-wide association and other genetic association studies

Genes (7):
- HLA-DRB1 (major histocompatibility complex, class II, DR beta 1)
- HSPA1A (heat shock protein family A (Hsp70) member 1A)
- IL10 (interleukin 10)
- IL4 (interleukin 4)
- TAP1 (transporter 1, ATP binding cassette subfamily B member)
- TAP2 (transporter 2, ATP binding cassette subfamily B member)
- TNF (tumor necrosis factor)
